# extrinsic component of presynaptic membrane

Organism: Rattus norvegicus
Source: Gene Ontology annotations
Aspect: cellular component
Evidence codes: IBA biological aspect of ancestor; IDA direct assay; IEP expression pattern; IMP mutant phenotype; ISO sequence orthology

The component of the presynaptic membrane consisting of gene products and protein complexes that are loosely bound to one of its surfaces, but not integrated into the hydrophobic region.

Genes annotated directly (8):
- Ctnna2 (catenin alpha 2): is active in, ISO
- C1qb (complement C1q B chain): is active in, IBA; ISO
- C1qa (complement C1q A chain): is active in, ISO
- Snap25 (synaptosome associated protein 25): is active in, IDA (part of hippocampal formation) PMID:15983999
- Stxbp1 (syntaxin binding protein 1): is active in, ISO | located in, ISO
- C1qc (complement C1q C chain): is active in, IBA; ISO
- Stxbp5 (syntaxin binding protein 5): is active in, IDA (part of cerebellum) PMID:9620695; IEP (part of cerebellum) PMID:9620695
- Cyth1 (cytohesin 1): is active in, IDA (part of neuromuscular junction) PMID:9927699; IMP (part of neuromuscular junction) PMID:9927699

Further genes annotated to more specific terms (10):
Ctbp1, Dgki, Rims1, Dnajc6, Phb1, Ap2s1, Ap2m1, Snap91, Picalm, Ap2b1

Identifier: GO:0098888
Synonyms: extrinsic component of presynaptic plasma membrane
Parent terms: is a extrinsic component of synaptic membrane; part of presynaptic membrane
Child terms with annotated genes: extrinsic component of presynaptic active zone membrane (3); extrinsic component of presynaptic endocytic zone membrane (7)
